Organism: Homo sapiens
Source: Gene Ontology annotations
Aspect: biological process
Evidence codes: IDA direct assay

Genes annotated directly (1):
- RBM10 (RNA binding motif protein 10): involved in, IDA PMID:35393574

GO term: negative regulation of ribosomal large subunit export from nucleus
Any process that stops, prevents, or reduces the frequency, rate or extent of ribosomal large subunit export from nucleus.
Identifier: GO:2000204
Synonyms: negative regulation of ribosomal large subunit export from cell nucleus; negative regulation of ribosomal large subunit export out of nucleus; negative regulation of ribosomal large subunit transport from nucleus to cytoplasm; negative regulation of ribosomal large subunit-nucleus export
Parent terms: is a negative regulation of ribosomal subunit export from nucleus; is a regulation of ribosomal large subunit export from nucleus
Regulates: negatively regulates ribosomal large subunit export from nucleus
